Gene list: lingual-facial-buccal dyskinesia
Species: Homo sapiens
Database: Enrichr library Jensen DISEASES
Set type: genes associated with a disease
Resource: http://diseases.jensenlab.org/

Genes (9):
DRD3, EARS2, GRIN1, GRIN3B, HM13, KEL, PNKD, VPS13A, ZBP1
